Organism: Homo sapiens
Source: ChEA3, literature ChIP-seq library
Content: genes bound by the factor in one published ChIP-seq study

Putative targets (1501):
PANK4, NAT1, IPO4, SRPRB, GEMIN7, EPRS1, SCYL3, TMUB2, SSR2, FBXW7, ZNF133, ZBTB45, MRPL1, SRRT, BBIP1, CLPX, SDCCAG8, CHM, FARSA, PRPF6, FBXO9, EXOC4, ISY1, RAB30, USPL1,
TERF2, CFDP1, NFX1, DHX33, RPL13, CCT7, CTNS, ATG4A, CCDC28A, SNRPA1, JMJD4, ZSCAN25, UTP11, FTSJ1, GOSR1, TDP2, RPL7L1, RALBP1, ABCC5, PPP2R5B, PRPF31, OVCA2, ZNF345, SH3BP5L, NGDN,
ZBTB7B, ZNF444, HEXIM2, ZNF552, DNAJC11, DEDD, ZNF529, CSTF2T, PEX14, DFFA, CCNT2, USP8, PPP1R11, PDSS2, PLEKHA4, KLHL18, TSNAX, FASTKD4, MRPL20, VPS52, TRMT61B, TMBIM6, TSN, PFDN5, ZNF337,
HEATR1, KBTBD6, RPS15A, CD2BP2, CCDC150, DNM2, EXOSC6, ATP5F1D, VEZT, ZRANB2, WDFY2, ZNF815P, ATAD3A, NAA15, CALR3, ATXN2L, MPI, USF1, CUTA, UROD, KRTCAP2, PPP1R15B, FAM168A, FYCO1, ZNF646,
ATP5PO, SIRT4, ZNF530, ZNF518A, HMBOX1, CLDND1, POLE3, TMCO1, MVB12A, SEM1, ADPGK, TOR2A, ZNF837, SRPRA, CEP63, MUTYH, RPL27, DNAJA3, ZNF84, MCM3, CCDC90B, RB1CC1, ZNF219, BAG6, ZNF2,
ZNF589, NOS3, ZW10, BIRC5, BUB1B, GUSB, ZUP1, SLC25A19, UBE2V1, NOP14, SGF29, SEC22B, HSP90B1, TSLIG1, INTS12, NAF1, ATG7, ZNF226, SCAMP4, PRSS2, FBXO48, POLR2K, FAF1, MEX3A, SUPT7L,
SNHG11, DHRS7B, MADCAM1, IRF2BP1, C12orf76, CDK19, GPBP1L1, U2AF2, JTB, DNM1L, MRPS15, MCRS1, ERF, DUS2, ZNF394, SNRPE, ZNF200, PRORP, RNU6ATAC, ZNF260, AASDH, C2CD3, ZNF773, PDE12, ZC3HC1,
EFTUD2, GTF2H1, RRM1, HSPA14, NICN1, TMEM167B, BICD2, ZBTB6, MBD1, KYAT1, NARS1, FASTKD1, ZFYVE28, UFD1, TYW2, SF3B2, RPS12, NUP214, TMEM102, ZNF354B, POLRMT, GGPS1, UNKL, DCAF8, CDK12,
DDX23, SART3, ZNF776, CALM1, FUZ, MRPL47, RTTN, GARS1, ANGEL2, NTHL1, RTN2, ASXL1, RPLP2, RPS25, POLR1B, DNAJC9, TTC32, MED11, ST3GAL2, PNKD, ATG16L1, DHX8, AREL1, BCLAF1, RNASEH2A,
WDR74, CCDC59, CHERP, COX16, ELP3, GSPT1, PSMA2, ACP6, MTFP1, STX4, PSMB6, POLK, CAND1, WASHC3, LCORL, DCTN5, PAPOLA, DPM2, PIGU, SPC25, GRWD1, DPM3, CCP110, MRTO4, PHF21A,
HSPE1, HCFC1R1, ZNF3, ADO, CIPC, TTC31, SEC61G, AKIRIN2, ARL8B, DIDO1, HSPA9, XRRA1, DNAJC12, RPS15, STK11IP, MRPS18C, NDC1, ZNF862, PSMB5, PPP4R3B, RIOK2, AP1G1, RPS3A, ENOX2, LTN1,
RPL9, DHDDS, ZNF550, ZNF317, NIP7, ZNF45, MTMR9, HACD2, SEC61A1, AKT2, DYNC1I2, PSMC4, RER1, COPS2, LNP1, RBM42, CACYBP, LYRM7, ZNF599, TDG, FKBP15, ZNF576, DCTN2, ZFC3H1, DSTYK,
LIN37, RPS6KB2, LETM1, SRFBP1, NUP58, NXT1, KLHL20, ZNF302, CCNT1, RBM6, DHX30, CCDC146, LMAN2, NUP54, ZNF331, PEF1, RNASEH2C, ZNF420, CDK11A, RDH11, GNL3, RWDD1, ALKBH8, LYSMD1, CSDE1,
ZNF134, PRKCG, CBLL1, YME1L1, WRAP53, MAP2K3, KHDC4, MRPS22, TOR1AIP1, ZNF451, EIF2B1, MRPS25, BSCL2, SETDB1, ZMPSTE24, WDR4, CMPK1, ADPRS, DNM1, RPL5, WDR5B, ZNF268, PSMD4, SH2B1, JRK,
COPS4, SNX3, MED27, VIRMA, UBL5, C1D, TRIM41, UCHL5, RBM22, UBXN8, UBA52, PMM2, SCARNA2, NRDC, TGDS, BAD, SSU72, TBPL1, PCNX3, ZKSCAN4, CCDC86, RPL26L1, GORASP2, KCTD5, KIAA1191,
RABL3, PPCDC, HBS1L, EXOSC1, HEXIM1, EIF1B, TIAL1, LAMTOR5, UQCRC2, ATG4C, RBM39, NDUFA9, ZNF790, MEN1, ZC3H15, RBM25, LUC7L, TBC1D23, NRXN2, LEO1, ANAPC5, FBXL15, ZBTB11, PRP4K, SLC7A6OS,
WDR77, CCT6B, CLN3, PURB, SNX27, NDUFB7, CTU1, ARL16, DPP8, STOML1, ABRAXAS2, MAF1, TRIAP1, RPL11, PHF13, ZNF211, PDE6D, RPTOR, NUMA1, CYCS, IFT70A, MFAP3, TM9SF4, NR6A1, AURKC,
CIAO1, NUP107, COQ4, CCDC51, NKIRAS2, NUP88, EMG1, PPP6C, CCDC47, PSMB3, USP5, SCAMP3, BET1, RDH14, NDUFB3, METTL4, RAD18, SRCAP, FBF1, LCMT1, CPEB3, ALG10B, CLPP, LEMD2, THAP6,
RAD51B, ELOC, DNAJC7, ZNF569, LONP1, NDUFA3, RAB8B, TUBD1, RRP15, MRPL21, FIZ1, GTF3C2, RPS27, RPS6, GTPBP3, MZF1, TFIP11, METTL17, WDR18, TICAM1, VPS72, RTEL1, SLC38A7, DDX39B, NKIRAS1,
MFNG, ZNF225, RANBP10, PAFAH2, SNAR-D, VESTAR, MAGOH, SGTA, PTMA, ZMAT2, SEC24C, RIC8B, ZNF26, KRR1, NAPB, GUF1, MIGA1, NCDN, SPTY2D1, SIRT2, ZCWPW1, ATP6V0B, CEP350, NEURL4, SLC25A44,
EIF4E, ZNF613, MRPS10, CCT8, NOL12, ZNF551, RAD52, ZNF227, KLHL24, RAB7A, COPS8, BUB3, ARV1, ZNF224, SART1, CBR4, SPAG8, ZNF500, ALG14, B3GALNT2, CDC25A, USP31, DNAJB12, RC3H2, LRFN3,
ZNF764, RPL23, RALGAPB, PPP1R13L, SYS1, SNAPIN, YKT6, WDR12, RPS13, CCNL1, MED29, PSMA1, SEC11C, IWS1, PPRC1, TSSC4, IZUMO1, CPAP, RPS9, CEP97, UBE4A, PEX12, BLZF1, TCEA2, TMEM33,
STX16, INCENP, ZNF586, SDHAF3, LTA4H, RPS11, SDR39U1, PTPN23, RRAS, SRSF1, SLC35E1, CSNK2B, LENG8, LSM5, AAAS, ABI1, TMEM109, DAZAP1, APH1A, ORC4, NFATC2IP, PSMD8, NUTF2, LTO1, DLG4,
LAMTOR2, AIMP1, VAPA, TMEM101, SEC23IP, XRCC5, NFXL1, ZNF17, TOMM22, LRRC41, MAP1LC3B, MRPS33, ZNF689, ERAL1, PES1, SRSF11, PPIG, SAP30BP, CDC123, SAP30, TRMT2A, ZNF213, ZNF14, NUDT9, INO80E,
SEPSECS, CEP44, DPP9, GFUS, ZNF684, S100PBP, NCBP2, CDK5RAP2, GTPBP10, TMEM11, PRPF18, SLC35B4, EIF2S2, API5, GIN1, AURKAIP1, NUCB1, ZNF354A, ALKBH4, REXO4, CAPN10, DDX46, RPL24, KIF11, TOR1A,
TMEM59, CHD6, EIPR1, CCT3, SLC33A1, INTS1, ABHD16A, CRTC2, MRPL30, CEP162, CLASP1, COPS7A, PPP1R12B, NAT10, IMP4, UBQLN1, TMEM43, MAU2, UTP3, ZNF287, ALG10, ZBTB38, ZNF473, TBX6, ZFP91,
CYB5B, SLC35A5, TAF5, WDR59, ZNF74, TMEM115, AP5M1, ZNRD2, DYNC2I2, TMEM94, CDK5RAP1, CWC22, RPS7, HEMK1, TFEB, MGST3, RPS23, ATP6V1F, PPP1R7, PSMC3, ZNF566, ZDHHC14, SUCLG1, SAFB2, TMED5,
ZNF180, POLDIP2, U2AF1L4, ZNF548, TIMM10, PEX13, NOSIP, DXO, GOLGA3, CIAO3, ZNHIT6, PSMB2, IFRD1, MRFAP1L1, SNRPB2, EMILIN1, HINT3, THYN1, CDC26, FBXO46, ABLIM2, ERI3, NUDCD1, GTPBP4, FTL,
GPKOW, CDCA8, UBR2, ZNF37A, RPA2, HMG20A, MAD2L1BP, YTHDC1, ABT1, ZC3H10, MFN2, CCDC117, NANOS2, AUP1, RACK1, ARF4, PGM2L1, ZCCHC8, ARSK, MRPL54, EIF1AD, NELFA, PRMT6, ZMAT5, INTS4,
ACADVL, SPG7, ZNF384, CHD8, SYT13, KPTN, PIK3C3, ZCCHC4, GATB, PHF23, CLPTM1, TRIP4, MED19, NBR1, RBM5, REXO1, RNASEH1, KMT2B, PDCD11, DRC9, SERBP1, MAEA, NOL6, TOX4, SNORD1C,
RARS1, OXSR1, ATP5MF, UTP23, HAX1, SDF4, ZNF181, DCP1A, ING4, EHMT2, SNHG10, TOMM5, PLD3, ZNF573, PLCG2, BANP, STK25, DDX41, VTA1, XTBD1, TPR, PEX26, RETSAT, CYB5D1, BLOC1S5,
TRUB1, ZNF169, CDK8, ZNF343, RPS5, SNX16, WDR24, RPL6, MRPS23, LARP7, NDUFB10, FDXR, FARSB, TOMM40, TRMT6, MAGOHB, PRPSAP1, ESCO2, ERH, RBM41, CDK5, ZNF460, FEN1, UBE2Q1, SDHD,
DNTTIP2, UBXN4, RPP30, LAS1L, GTF2B, LIG1, LRRC47, SMIM26, MKRN2, WDR53, TIMM22, RANBP2, BDP1, ACP2, ZNF148, RPS16, DPAGT1, ZNF585B, SNAPC3, ZNF846, SLC38A9, PSMD11, FMC1, WTAP, TNPO3,
SFSWAP, ZNF580, TAB3, HIPK1, BCAT2, ZRANB3, WDR7, CNOT1, NSUN5, NOC4L, DIMT1, CACNG6, SDHB, BAX, ATP5MC1, WAPL, PANK3, CSRNP2, KBTBD8, COPE, PTBP1, RPL14, SNRPB, SNW1, PLOD3,
TAF9, SRRM2, SF3B4, TMEM87A, RPL12, PLAA, THAP12, ZNF230, ZSCAN22, ZNF24, SLC35B1, RBM28, WDR89, ARPP19, ARL4D, TUT1, CWF19L1, PMS2P3, CENPP, THRAP3, TRMT1, EIF3B, IPO7, CWC25, DGAT1,
CIAO2A, DHX38, METTL3, ZNF747, GFM2, ECD, UQCRFS1, ZNF584, JOSD2, HSPH1, P4HA2, ZNF304, CCDC22, MRPL42, TMEM222, DUS3L, COX7C, MFAP1, XPOT, DDX21, GFM1, CWF19L2, PEMT, RPL36, UBAP2,
ZNF32, EEF2, CYB5D2, TTC33, TRMT112, PCM1, GGCX, FTO, GRIN2D, PSMD6, MAX, POLR2C, TFAP4, VRK1, COX7A2, KIF15, COX4I1, MFF, UCKL1, ARMC1, SNX5, SPTLC1, SF3B5, EIF3K, NUP205,
RPL21, ZNF554, PIH1D1, EXO1, GGA1, STRIP1, RBM8A, RXRB, DNAJC25, LLPH, NBPF1, SNRNP200, GSTZ1, SECISBP2, TRPC4AP, CCNH, CXXC1, CCDC191, MRPL12, ACBD5, CBX1, MUL1, NPRL2, TMEM214, NUP155,
ZNF165, WBP2, ZNF416, RAB5C, TIMM13, TXNDC9, NME1, MRPS31, IK, KCTD10, AFG1L, TRAF7, PUS3, PPP1R12C, DDX47, ZNF567, MRPL24, PDCD10, CARM1, ACOX3, FBXW9, TOGARAM1, RPL32P3, SEL1L, ETF1,
HSPA13, SMUG1, PNISR, ZNF583, HEXA, RACGAP1, RPP14, GDAP1, RPS21, SYMPK, CCDC77, PRKCI, ZNF235, NOL7, USP30, IFT20, ETFDH, BOD1L1, CTF1, SLC25A32, GHITM, RBL1, ERP44, ALKBH3, CRADD,
MYL6B, SPNS1, RPL32, ZSWIM8, MTR, GSK3A, PRKRIP1, MCM10, CREB3, TPD52L2, FAM133B, DMAP1, UBL7, DHPS, NCBP1, BCAS2, DAXX, DDA1, NAPG, BET1L, NDUFV1, YJU2, ADCK1, MRPL11, MRPL9,
MYBL1, GEMIN6, DPH3, ING3, NDUFA13, TMEM209, CHMP1B, LARS1, NDUFS7, SMPD3, LZTR1, MRPL10, COPS5, ZFYVE1, TRMT10C, POLR3F, PHB1, SIRT6, NTAN1, RPRD1B, SYT3, DNAJC17, CPT1C, TMEM161B, RPL34,
CCT4, UQCC1, CHMP4B, CHCHD6, FBXL19-AS1, EDEM3, RAB1A, FEM1A, FBXO38, CLPTM1L, RPL7, SLC35A1, IPO8, SPHK2, PSMF1, DERL1, GPR108, PSMB4, ADAT1, SNRPD3, ARMC5, ZNF143, MTRF1, SYT5, GABPA,
FBXW11, CLPB, MGRN1, UBAC1, VMP1, PRUNE1, DCAKD, SMARCAL1, RPL37, RAD1, ZFP14, FBXO31, RPS3, MCTS1, TMEM79, DNAJC16, ZCCHC9, RPS14, RPP40, PRKCSH, KLHDC3, COASY, IPO11, KCTD21, RPF1,
PNN, TSFM, ZNF565, ACTR6, DNAAF10, RIDA, THAP11, IFT70B, ZC3H11A, RBL2, RPL3, ATP13A1, GPS2, PLEKHA1, THOC1, RPL22, MED4, LSM10, AP2B1, FBXL18, COG3, YWHAG, EIF5, MRPS11, COX7B,
PSMB7, RPL8, SELENOI, DESI2, RBBP5, COMMD9, BMS1, LAMTOR3, MMACHC, ZNF256, RNF121, METTL14, TMED9, NDUFS2, FIS1, PTDSS2, NDUFAB1, EIF3L, TACO1, SRP54, ZNF408, PPIL3, ICE1, WRAP73, RNF10,
HSD17B12, DET1, BRMS1L, RBSN, SCAND1, VKORC1, CARS1, TMEM39A, POP4, PDE4DIP, AFTPH, CNOT4, ITPR1, BRMS1, FCSK, ZNF542P, TRAK2, UBXN1, PCBP2, CNIH4, RAB18, KBTBD4, KIF20A, TMEM143, NECAP2,
SPTBN1, CLEC16A, SLC30A6, INO80B, PIH1D2, NUP153, DCAF1, WDR36, GAPVD1, UBR4, ZNF571, SSNA1, TBL3, SSBP1, HDAC8, PPIL4, ZNF688, PCOTH, MRFAP1, RPIA, ZNHIT3, VTI1A, BOLA1, ZNF782, SLMAP,
TRMT10A, LRTM2, RPS20, ABCF2, CLNS1A, TAF11, ESF1, FAM32A, ECHDC1, IRF2, POLR1H, ZNF570, ERLIN2, ARFRP1, CNOT9, MRPL13, TMEM160, MTREX, CEP290, ZNF25, ZNF549, MIAT, NR1H2, ERCC5, SUPT4H1,
ZNF251, EIF3D, PAK1IP1, ZNF527, TOR1AIP2, HIGD2A, MED15, MAP3K7, AKT1S1, AHCYL2, UBALD1, KPNA1, IER2, MED23, DPH7, ZNF605, VPS4B, ORMDL3, ZNF33B, DBF4B, ZBTB17, DYNC1H1, AHCTF1, SERP1, HBP1,
CALCOCO1, RPS26, ATP6V1E1, EMP3, MXI1, CCAR2, TARBP2, IPPK, RPS19, DGUOK, STOML2, GON4L, CSTF1, PRCC, CAVIN1, ZNF749, NSUN2, RPL29, CNPY2, M6PR, RABAC1, TIMM10B, ACAD10, ZNF335, RAB29,
CTNNBL1, STAU1, ZNF587, VPS41, TNPO2, PFDN6, CHCHD3, SUPV3L1, CCDC124, MRPL44, RPLP0, WRNIP1, SASS6, SEC13, TRAPPC2B, LAMP1, DFFB, WDR75, UBXN6, SKP2, ADSS2, POLR2E, HAUS6, CAB39L, ASB7,
CTDSPL2, CTDP1, AP2M1, TPRKB, PNPT1, RSBN1, KAT7, VPS50, PARS2, MRPS16, USP48, COXFA4, E2F4, FAM76B, VCPIP1, EXOSC4, NCSTN, TOMM6, PRAF2, N4BP2L2, ATP6V1D, CD70, ZNF628, PSMD1, PEX3,
BRF2, SCAND2P, NCLN, RUVBL1, SCFD2, TCP1, PA2G4, TMEM147, FDPS, SSR3, TMEM208, NOLC1, GMPR2, TBP, IFRD2, GINS3, ZNF175, MRPL19, ZNF484, FNTB, EDEM2, CFL1, ZSCAN32, NUF2, SNRPD1,
ZNF419, UNK, POLQ, PPIL2, PRKAB1, GBA1, ZFP1, RPL38, MRPL3, SUPT5H, NDUFA7, NELFE, EIF2B4, RPL23A, FABP2, SIPA1L3, PRPF19, CLTC, COX17, MAMSTR, GTF2H4, SMG7, RAB1B, KBTBD7, UBR1,
MED24, PIGG, CDC6, PSMD7, THAP1, ATG4B, MED6, PCNP, TOMM7, DARS2, IDH3B, POLR2J2, ASB3, SF3A3, ZNF277, KATNB1, OPA1, SLC17A7, VTI1B, NACA, SURF6, CLP1, ZNF696, LMNB2, ZNF79,
UGGT1, WDR43, ZNF513, AZIN2, IER5L, RPL13A, RNMT, SNRPC, PSME3, SUGT1, DPH2, DDX19A, BOD1, CDKL3, TMED10, AHCY, EIF2B5, PIGL, TTC1, DAAM1, TTLL9, MANF, EIF3F, PRR14, ATPAF2,
AP2S1, FKBP1A, ZNF417, ARL6, CAPG, TOP3B, MTG2, WASF1, DDX18, ACTR1A, TTBK1, ZNF682, PCBP1, SLC25A53, MRPS18B, PUM3, CRK, IPO13, HUS1, ZNHIT2, PSMC5, SNIP1, SMCR8, ZNF691, DNAJC14,
KAT5, USP16, MARS1, CNOT2, LSG1, CLINT1, STXBP5, ZNF546, NOP53, U2SURP, TUFM, MED18, AKAP8, RPL26, PHF12, SNHG3, CHRNB1, EMC3, TRAPPC3, BTRC, CA11, MRPL34, EED, TTC14, ZNF446,
WNK1, CPEB4, ALG2, MRPL50, CHEK2, ACAD9, SETMAR, PSMD3, DNAJC19, ATF6, HARS2, AQR, MRPL53, HIF1AN, LMTK3, PHKB, PGBD4, NFKBIL1, MAPKAPK5, MRPS28, PNPLA6, SCARNA16, MTOR, PSMC1, SCRIB,
CUEDC2

Experiment (factor, PMID, method, cell type, species): ETS1 20019798 CHIPSEQ JURKAT HUMAN
